Organism: Homo sapiens
Source: miEAA, NPInter mature

microRNAs (1):
- hsa-miR-129-5p

microRNA set: PIGP
